Organism: Homo sapiens
Source: miEAA, miRTarBase mature

microRNAs (80):
- hsa-let-7a-2-3p
- hsa-let-7c-3p
- hsa-let-7g-3p
- hsa-miR-122-5p
- hsa-miR-1285-3p
- hsa-miR-1294
- hsa-miR-155-5p
- hsa-miR-186-3p
- hsa-miR-1914-3p
- hsa-miR-196a-3p
- hsa-miR-2054
- hsa-miR-21-5p
- hsa-miR-2276-5p
- hsa-miR-24-3p
- hsa-miR-27a-3p
- hsa-miR-27b-3p
- hsa-miR-3116
- hsa-miR-3120-5p
- hsa-miR-3180
- hsa-miR-3180-3p
- hsa-miR-3184-5p
- hsa-miR-3187-5p
- hsa-miR-3196
- hsa-miR-3613-3p
- hsa-miR-3672
- hsa-miR-371a-5p
- hsa-miR-371b-5p
- hsa-miR-372-5p
- hsa-miR-373-5p
- hsa-miR-383-3p
- hsa-miR-3942-3p
- hsa-miR-423-5p
- hsa-miR-4266
- hsa-miR-4271
- hsa-miR-4284
- hsa-miR-4316
- hsa-miR-4433b-3p
- hsa-miR-4469
- hsa-miR-4698
- hsa-miR-4711-3p
- hsa-miR-4719
- hsa-miR-4725-3p
- hsa-miR-4731-3p
- hsa-miR-4733-5p
- hsa-miR-4747-5p
- hsa-miR-4797-5p
- hsa-miR-4801
- hsa-miR-493-5p
- hsa-miR-513a-5p
- hsa-miR-5189-5p
- hsa-miR-5194
- hsa-miR-5196-5p
- hsa-miR-5586-3p
- hsa-miR-574-5p
- hsa-miR-590-3p
- hsa-miR-590-5p
- hsa-miR-612
- hsa-miR-616-5p
- hsa-miR-642a-5p
- hsa-miR-646
- hsa-miR-651-5p
- hsa-miR-6514-3p
- hsa-miR-661
- hsa-miR-6734-5p
- hsa-miR-6738-5p
- hsa-miR-6780b-5p
- hsa-miR-6783-5p
- hsa-miR-6816-5p
- hsa-miR-6852-5p
- hsa-miR-6860
- hsa-miR-6864-3p
- hsa-miR-6867-5p
- hsa-miR-6888-3p
- hsa-miR-6892-3p
- hsa-miR-6894-3p
- hsa-miR-759
- hsa-miR-7977
- hsa-miR-873-3p
- hsa-miR-889-3p
- hsa-miR-98-5p

microRNA set: OLR1
